Organism: Homo sapiens
Source: miEAA, NPInter mature

microRNAs (1):
- hsa-miR-139-3p

microRNA set: LINC00858
